Leptorhynchoides thecatus: curated Gene Ontology annotations
Source: UniProt-GOA
Evidence codes: ISS sequence or structural similarity

mitochondrial inner membrane (cellular component, GO:0005743)
- mt:Cyt-b (Cytochrome b): located in, ISS
